Gene set: Factor VII deficiency
Species: Homo sapiens
Database: Enrichr library Rare Diseases GeneRIF Gene Lists
Set type: genes associated with a disease
Resource: https://www.ncbi.nlm.nih.gov/gene/about-generif

Genes (21):
F9, F10, GUSB, F2, IFNG, F8, PML, F3, PROCR, F5, F11, PROZ, GGCX, DNAJA3, F13A1, F7, ABCC2, VKORC1, PROC, COL7A1, HNF4A
